proteoglycan sulfotransferase activity (GO:0050698)
Homo sapiens, miEAA, GO Annotations indirect mature

microRNAs (11):
hsa-miR-548ac, hsa-miR-548t-3p, hsa-miR-548ap-3p, hsa-miR-548h-3p, hsa-miR-335-5p, hsa-miR-4477a, hsa-miR-4307, hsa-miR-548d-3p, hsa-miR-548bb-3p, hsa-miR-548aa, hsa-miR-548z
